Organism: Homo sapiens
Source: ChEA3 tissue library, hematopoietic
Content: genes co-expressed with the factor in samples of this tissue

Co-expressed genes (300):
RP11-455J15.1, RP1-102E24.6, STYXL2, AC009961.5, RP11-467I20.5, LL0XNC01-221F2.2, LRRC61, NDC1, AK6P1, TTC9, HMGN1P37, PTGES3P4, RP1-152L7.8, G3BP1, SRSF1, P2RY12, IPO11, NUCKS1, ISOC1, YWHAG, SERBP1, DDI2, RP11-288C17.3, ELOCP30, ZNF256,
PPP1R8, LBR, RP11-568K15.2, PLAA, FAM153A, IPO7, RP3-522P13.2, MRPL3, LRPPRC, RP11-745A24.3, PAICS, RBM27, RP11-508N12.3, CANX, CUL2, PRKDC, KLHDC9, AC009014.3, ZNF676, RPSAP2, EIF2S3B, OR7E7P, NUCLEOLIN, HMMR, OR7E117P,
SOCS5P4, GTF2A1, HNRNPAB, NDFIP1, ICMT, NPM1, SLC7A1, CCNA2, LRRC58, PANK3, EIF4B, CTNND2, XRCC5, HSPA8, CDK6, ZNF664, NAA50, FKBP4, DHFR, EXOC5, RPL7L1P9, L3HYPDH, RAN, SMARCA1, HEATR1,
SCD, CAP2P1, MS4A5, TFDP1, MIS12, HMGCR, VN1R85P, SFXN4, EIF3A, RP11-442P12.2, RP11-11M20.2, SMC4, DEK, DLGAP5, PSME3, ABCE1, PHF6, HNRNPA3, HNRNPA2B1, WDR82, PTGES3, RP11-804H8.5, DDX21, GCN1, YBX1,
ZNF728, HNRNPD, FAM156A, TUBB, ASXL2, SUPT16H, XPOT, MCM6, METAP2, CSDE1, ASIC2, HMGCS1, RP11-365H23.1, LL0XNC01-116E7.5, SC5D, NRADDP, MBOAT2, RP5-966M1.7, TOP2A, RP11-848P1.7, SSRP1, RACGAP1, TARDBP, TYMS, ANP32A,
MADCAM1, CNOT1, CAPRIN1, AL049829.1, SQLE, NCBP1, MTCYBP19, TM9SF3, RAB10, KPNB1, GTF2I, EIPR1, DUT, UTP20, VN1R42P, CTC-428G20.1, RP1-261G23.4, MEX3A, CCT4, GAL3ST3, ZMYND11, FADS2, YWHAQ, ZXDC, MTCO3P8,
MTND4LP2, DHCR24, PPP1CC, BBS10, MTND4P2, RP5-1100E15.4, ZNF227, DMRTA1, MAT2A, STARD7, ELOVL5, MRPL35, NARS1, ZNF732, SLC26A7, FBL, GPC5, LARP1, CCT2, OSBPL8, FKBP9P1, IPO5, HNRNPC, H4C5, PAXBP1P1,
RP13-580B18.1, HNRNPA3P16, AP2B1, OR52U1P, ARHGAP35, HNRNPU, G3BP2, ODC1, GPD1L, FAM89A, TFAM, KHDRBS1, GATM, ACACA, AK6, SLC12A6, DCAF7, TOMM20, SLC25A15, NXPH2, AEBP2, FAM171B, ARCN1, SMC2, RP11-342F17.2,
SLC16A9, ARIH2P1, PTPN11, ZFP37, EFCAB14, MTND3P2, ADCY3, SMARCA5, SDHCP3, RP11-219A15.1, CCT6A, PDZD4, PROM1, LMNB1, EIF4BP1, RP11-689J19.1, ABCD3, RNF38, SLC39A8, NUDT21, RP11-803B1.2, GAR1, ANLN, HDAC2, MTHFD1L,
MFAP1, TATDN2P2, RPL13AP, CTC-232H10.1, HASPIN, OR7A10, MTCO3P42, RP5-891H21.5, RP11-645C24.4, RRS1, MRPL51, HNRNPH3, PRAC1, RP11-62E14.2, DZIP3, CPSF2, LRRC26, FADS1, CKAP2, IGSF22, TMEM97, RAD23B, HSPA8P11, LARP4, CH17-478G19.2,
FMC1-LUC7L2, PIK3C2G, NUP98, NOLC1, SYNCRIP, CLTC, MTCO1P8, ATG3, ADSS2, HNRNPR, TRIM6, OLA1, UHMK1, RP11-367J7.4, ZCCHC14, RP11-510M2.8, NOP14, BCAP31P1, RP11-578F21.3, KIAA1143, RCN1, SSB, RAB38, ELAVL1, HSP90AB1,
RP11-834C11.7, RP11-479O9.3, TTLL12, TMEM184C, CTD-2381F24.1, FANCI, PREPL, FASN, ACLY, GCSHP5, RP11-435P24.2, RP11-598P20.3, ACTR2, OTUD4, MRPL13, RAB2A, HNRNPM, KDM1A, TPX2, UXS1, TTC32, PPP6C, MARK3P1, NEURL1B, PCM1

Transcription factor: ZNF770 (zinc finger protein 770)
